Rhizophagus intraradices: curated Gene Ontology annotations
Source: UniProt-GOA
Evidence codes: EXP inferred from experiment

membrane (cellular component, GO:0016020)
- AQPF2 (Aquaglyceroporin-2): located in, EXP PMID:23157494

plasma membrane (cellular component, GO:0005886)
- AQPF1 (Aquaporin-1): located in, EXP PMID:23157494
- AQPF2: located in, EXP PMID:23157494
